viable (part 9 of 28)
Candida albicans SC5314, Candida Genome Database phenotype annotations

The ability to grow under standard growth conditions. For S. cerevisiae, this means that visible colonies are formed from single cells on complete glucose medium (YPD) plates at 30 deg C under normal atmospheric conditions.

Identifier: APO:0000113
Parent terms: is a essentiality
Child terms with annotated genes: viable (caspofungin) (8); viable (L-lysine) (1); viable (fluconazole) (1); viable (adenine) (1)
Aspect: observable

Genes whose perturbation gives this phenotype, continued:
- TUB2: null, heterozygous diploid, large-scale survey PMID:17604452
- CAALFM_C208350CA: null, haploid, large-scale survey, synthetic complete medium (SDC), 30 deg PMID:30377286
- GIT3: null, heterozygous diploid, large-scale survey PMID:17604452; null, haploid, large-scale survey, synthetic complete medium (SDC), 30 deg PMID:30377286
- CHT4: null, homozygous diploid, systematic mutation set PMID:20543849; null, heterozygous diploid, large-scale survey PMID:17604452; null, heterozygous diploid, classical genetics PMID:16214381; 2 more
- RNR22: null, haploid, large-scale survey, synthetic complete medium (SDC), 30 deg PMID:30377286
- CAALFM_C301210CA: repressible, homozygous diploid, large-scale survey, under repressive conditions PMID:34764269; null, haploid, large-scale survey, synthetic complete medium (SDC), 30 deg PMID:30377286
- KIP2: null, haploid, large-scale survey, synthetic complete medium (SDC), 30 deg PMID:30377286; null, homozygous diploid, systematic mutation set PMID:20543849; null, heterozygous diploid, large-scale survey PMID:17604452
- CAALFM_C111160CA: null, haploid, large-scale survey, synthetic complete medium (SDC), 30 deg PMID:30377286
- PGA22: null, homozygous diploid, classical genetics PMID:25502890; null, haploid, large-scale survey, synthetic complete medium (SDC), 30 deg PMID:30377286; repressible, homozygous diploid, large-scale survey, under repressive conditions PMID:34764269
- CAALFM_C200420WA: null, haploid, large-scale survey, synthetic complete medium (SDC), 30 deg PMID:30377286
- CAALFM_CR09810WA (uncharacterized protein): null, haploid, large-scale survey, synthetic complete medium (SDC), 30 deg PMID:30377286
- CAALFM_C201230WA: null, haploid, large-scale survey, synthetic complete medium (SDC), 30 deg PMID:30377286
- CAALFM_C500380WA (uncharacterized protein): null, haploid, large-scale survey, synthetic complete medium (SDC), 30 deg PMID:30377286
- CAALFM_CR03080CA: null, haploid, large-scale survey, synthetic complete medium (SDC), 30 deg PMID:30377286
- VAM3: null, haploid, large-scale survey, synthetic complete medium (SDC), 30 deg PMID:30377286
- HWP2: null, haploid, large-scale survey, synthetic complete medium (SDC), 30 deg PMID:30377286; repressible, homozygous diploid, large-scale survey, under repressive conditions PMID:34764269; null, homozygous diploid, systematic mutation set PMID:20543849; 2 more
- NOG1: null, heterozygous diploid, large-scale survey PMID:17604452
- CAALFM_C402930WA: null, haploid, large-scale survey, synthetic complete medium (SDC), 30 deg PMID:30377286
- PHO23: null, homozygous diploid, systematic mutation set PMID:14663094; null, haploid, large-scale survey, synthetic complete medium (SDC), 30 deg PMID:30377286; null, homozygous diploid, classical genetics PMID:17880264
- CAALFM_C208330WA: null, haploid, large-scale survey, synthetic complete medium (SDC), 30 deg PMID:30377286
- CAALFM_C203530WA: repressible, homozygous diploid, large-scale survey, under repressive conditions PMID:34764269; null, haploid, large-scale survey, synthetic complete medium (SDC), 30 deg PMID:30377286
- ZCF16: null, haploid, large-scale survey, synthetic complete medium (SDC), 30 deg PMID:30377286; null, homozygous diploid, systematic mutation set PMID:14663094; null, homozygous diploid, classical genetics PMID:22073120
- TIM13: null, haploid, large-scale survey, synthetic complete medium (SDC), 30 deg PMID:30377286
- PRE8 (proteasome core particle subunit alpha 2): null, heterozygous diploid, large-scale survey PMID:17604452
- MRV3: null, homozygous diploid, classical genetics PMID:24281718; null, haploid, large-scale survey, synthetic complete medium (SDC), 30 deg PMID:30377286
- WSC2: null, homozygous diploid, classical genetics PMID:20384695; null, heterozygous diploid, large-scale survey PMID:17604452; null, haploid, large-scale survey, synthetic complete medium (SDC), 30 deg PMID:30377286
- VPS75: null, haploid, large-scale survey, synthetic complete medium (SDC), 30 deg PMID:30377286
- URK1: null, heterozygous diploid, large-scale survey PMID:17604452; null, haploid, large-scale survey, synthetic complete medium (SDC), 30 deg PMID:30377286
- HYR3: null, homozygous diploid, systematic mutation set PMID:20543849; null, heterozygous diploid, large-scale survey PMID:17604452; repressible, homozygous diploid, large-scale survey, under repressive conditions PMID:34764269; 1 more
- CAN3: null, haploid, large-scale survey, synthetic complete medium (SDC), 30 deg PMID:30377286
- HMO1: null, haploid, large-scale survey, synthetic complete medium (SDC), 30 deg PMID:30377286; repressible, homozygous diploid, large-scale survey, under repressive conditions PMID:34764269
- TAF10: null, heterozygous diploid, large-scale survey PMID:17604452
- CAALFM_CR09530CA: null, haploid, large-scale survey, synthetic complete medium (SDC), 30 deg PMID:30377286
- CAALFM_C603910CA: null, haploid, large-scale survey, synthetic complete medium (SDC), 30 deg PMID:30377286
- POT1: null, heterozygous diploid, large-scale survey PMID:17604452; null, haploid, large-scale survey, synthetic complete medium (SDC), 30 deg PMID:30377286; null, homozygous diploid, classical genetics PMID:23758791
- CAALFM_C406370CA (uncharacterized protein): null, heterozygous diploid, large-scale survey PMID:17604452; null, haploid, large-scale survey, synthetic complete medium (SDC), 30 deg PMID:30377286
- CAALFM_C111140WA: null, heterozygous diploid, large-scale survey PMID:17604452; null, homozygous diploid, systematic mutation set PMID:20543849; null, haploid, large-scale survey, synthetic complete medium (SDC), 30 deg PMID:30377286
- CAALFM_C405800CA: null, haploid, large-scale survey, synthetic complete medium (SDC), 30 deg PMID:30377286
- CAALFM_CR06330CA: null, haploid, large-scale survey, synthetic complete medium (SDC), 30 deg PMID:30377286
- DAK2: null, haploid, large-scale survey, synthetic complete medium (SDC), 30 deg PMID:30377286
- PHO87: null, haploid, large-scale survey, synthetic complete medium (SDC), 30 deg PMID:30377286; null, heterozygous diploid, large-scale survey PMID:17604452
- CAALFM_C112710CA: null, haploid, large-scale survey, synthetic complete medium (SDC), 30 deg PMID:30377286
- CAALFM_CR03760WA: null, heterozygous diploid, large-scale survey PMID:17604452; null, haploid, large-scale survey, synthetic complete medium (SDC), 30 deg PMID:30377286
- TIP1: null, heterozygous diploid, large-scale survey PMID:17604452
- NUO4: null, haploid, large-scale survey, synthetic complete medium (SDC), 30 deg PMID:30377286; null, homozygous diploid, classical genetics PMID:31239372
- NBN1: null, heterozygous diploid, large-scale survey PMID:17604452; null, homozygous diploid, classical genetics PMID:18685084
- JEM1: null, heterozygous diploid, large-scale survey PMID:17604452; null, haploid, large-scale survey, synthetic complete medium (SDC), 30 deg PMID:30377286; null, homozygous diploid, systematic mutation set PMID:20543849
- CAALFM_C104860WA: null, haploid, large-scale survey, synthetic complete medium (SDC), 30 deg PMID:30377286; null, homozygous diploid, systematic mutation set PMID:19463063; null, homozygous diploid, systematic mutation set PMID:20543849
- LYS142: null, homozygous diploid, systematic mutation set PMID:15964282; null, haploid, large-scale survey, synthetic complete medium (SDC), 30 deg PMID:30377286
- PGA14: null, haploid, large-scale survey, synthetic complete medium (SDC), 30 deg PMID:30377286
- SWR1: null, homozygous diploid, classical genetics PMID:25862154; null, heterozygous diploid, large-scale survey PMID:17604452
- TES15: null, haploid, large-scale survey, synthetic complete medium (SDC), 30 deg PMID:30377286
- CAALFM_CR00280CA: null, haploid, large-scale survey, synthetic complete medium (SDC), 30 deg PMID:30377286
- CKB1: repressible, homozygous diploid, large-scale survey, under repressive conditions PMID:34764269; null, homozygous diploid, classical genetics PMID:15813744; null, heterozygous diploid, large-scale survey PMID:17604452
- CAALFM_C405630WA: null, heterozygous diploid, large-scale survey PMID:17604452
- PHM7: null, haploid, large-scale survey, synthetic complete medium (SDC), 30 deg PMID:30377286; null, heterozygous diploid, large-scale survey PMID:17604452; null, homozygous diploid, classical genetics PMID:29866033
- CAALFM_C206270WA: null, haploid, large-scale survey, synthetic complete medium (SDC), 30 deg PMID:30377286
- CAALFM_C111320CA: null, haploid, large-scale survey, synthetic complete medium (SDC), 30 deg PMID:30377286
- CAALFM_C110330CA: repressible, homozygous diploid, large-scale survey, under repressive conditions PMID:34764269; null, heterozygous diploid, large-scale survey PMID:17604452
- CAALFM_C206350CA: null, homozygous diploid, systematic mutation set PMID:20543849; null, haploid, large-scale survey, synthetic complete medium (SDC), 30 deg PMID:30377286; null, heterozygous diploid, large-scale survey PMID:17604452
- POM152: null, haploid, large-scale survey, synthetic complete medium (SDC), 30 deg PMID:30377286
- CAALFM_C111920WA: null, haploid, large-scale survey, synthetic complete medium (SDC), 30 deg PMID:30377286
- CAALFM_C502830WA: null, haploid, large-scale survey, synthetic complete medium (SDC), 30 deg PMID:30377286; null, heterozygous diploid, large-scale survey PMID:17604452
- SLF1 (Slf1p): null, haploid, large-scale survey, synthetic complete medium (SDC), 30 deg PMID:30377286
- PMA1 (H(+)-exporting P2-type ATPase): null, heterozygous diploid, large-scale survey PMID:17604452
- CAALFM_C106340WA (uncharacterized protein): null, haploid, large-scale survey, synthetic complete medium (SDC), 30 deg PMID:30377286
- TAF12L: repressible, homozygous diploid, large-scale survey, under repressive conditions PMID:34764269
- PEX29: null, haploid, large-scale survey, synthetic complete medium (SDC), 30 deg PMID:30377286
- CAALFM_C500530WA: null, haploid, large-scale survey, synthetic complete medium (SDC), 30 deg PMID:30377286; null, homozygous diploid, systematic mutation set PMID:20543849
- CAALFM_CR07870WA: null, haploid, large-scale survey, synthetic complete medium (SDC), 30 deg PMID:30377286
- UBC4 (E2 ubiquitin-conjugating protein): repressible, homozygous diploid, large-scale survey, under repressive conditions PMID:34764269; null, heterozygous diploid, large-scale survey PMID:17604452
- YKT6: null, heterozygous diploid, large-scale survey PMID:17604452
- CAALFM_C303460CA: null, haploid, large-scale survey, synthetic complete medium (SDC), 30 deg PMID:30377286
- CAALFM_C301050CA: null, haploid, large-scale survey, synthetic complete medium (SDC), 30 deg PMID:30377286
- SMI1: null, homozygous diploid, systematic mutation set PMID:20543849; null, homozygous diploid, classical genetics PMID:21666076; null, haploid, large-scale survey, synthetic complete medium (SDC), 30 deg PMID:30377286; 1 more
- QCR8 (ubiquinol--cytochrome-c reductase subunit 8): null, homozygous diploid, classical genetics PMID:36923588
- LAP3: null, haploid, large-scale survey, synthetic complete medium (SDC), 30 deg PMID:30377286
- CAALFM_CR02690WA: null, haploid, large-scale survey, synthetic complete medium (SDC), 30 deg PMID:30377286; null, heterozygous diploid, large-scale survey PMID:17604452
- COX15: null, heterozygous diploid, large-scale survey PMID:17604452; null, haploid, large-scale survey, synthetic complete medium (SDC), 30 deg PMID:30377286
- ARC15: null, heterozygous diploid, large-scale survey PMID:17604452
- HRT1: repressible, homozygous diploid, large-scale survey, under repressive conditions PMID:34764269
- UEC1: null, homozygous diploid, classical genetics PMID:19700637; null, haploid, large-scale survey, synthetic complete medium (SDC), 30 deg PMID:30377286
- VTC3: null, haploid, large-scale survey, synthetic complete medium (SDC), 30 deg PMID:30377286; null, heterozygous diploid, large-scale survey PMID:17604452
- ADO1 (adenosine kinase): null, heterozygous diploid, large-scale survey PMID:17604452
- LPT1: null, haploid, large-scale survey, synthetic complete medium (SDC), 30 deg PMID:30377286; null, heterozygous diploid, large-scale survey PMID:17604452; null, homozygous diploid, classical genetics PMID:24406902
- CAALFM_C200730CA: null, haploid, large-scale survey, synthetic complete medium (SDC), 30 deg PMID:30377286
- CAALFM_C400770CA: null, haploid, large-scale survey, synthetic complete medium (SDC), 30 deg PMID:30377286
- DOA10: null, heterozygous diploid, large-scale survey PMID:17604452; repressible, homozygous diploid, large-scale survey, under repressive conditions PMID:34764269; null, haploid, large-scale survey, synthetic complete medium (SDC), 30 deg PMID:30377286; 1 more
- CAALFM_C300100WA: null, heterozygous diploid, large-scale survey PMID:17604452
- ECM22: null, homozygous diploid, classical genetics PMID:22073120; null, homozygous diploid, classical genetics PMID:17873081; null, haploid, large-scale survey, synthetic complete medium (SDC), 30 deg PMID:30377286
- CAALFM_C600500CA: null, haploid, large-scale survey, synthetic complete medium (SDC), 30 deg PMID:30377286
- CAALFM_C404630CA: null, haploid, large-scale survey, synthetic complete medium (SDC), 30 deg PMID:30377286
- C3_04240C_A: null, homozygous diploid, systematic mutation set PMID:14663094
- HNT2: null, heterozygous diploid, large-scale survey PMID:17604452
- VMA11: null, homozygous diploid, classical genetics PMID:18466294
- CAALFM_CR06060WA: null, haploid, large-scale survey, synthetic complete medium (SDC), 30 deg PMID:30377286
- CAALFM_C306400CA: null, haploid, large-scale survey, synthetic complete medium (SDC), 30 deg PMID:30377286
- HGT19: null, haploid, large-scale survey, synthetic complete medium (SDC), 30 deg PMID:30377286; null, heterozygous diploid, large-scale survey PMID:17604452
- SAP7: null, homozygous diploid, systematic mutation set PMID:20543849; null, haploid, large-scale survey, synthetic complete medium (SDC), 30 deg PMID:30377286; null, heterozygous diploid, large-scale survey PMID:17604452
- HYR1: null, homozygous diploid, systematic mutation set PMID:20543849; null, heterozygous diploid, large-scale survey PMID:17604452; null, homozygous diploid, classical genetics PMID:18765290; 4 more
- MRPL27 (mitochondrial 54S ribosomal protein mL41): null, heterozygous diploid, large-scale survey PMID:17604452; null, haploid, large-scale survey, synthetic complete medium (SDC), 30 deg PMID:30377286
- GSH2: null, heterozygous diploid, large-scale survey PMID:17604452
- RGD1 (Rgd1p): null, homozygous diploid, classical genetics PMID:20637818; null, heterozygous diploid, large-scale survey PMID:17604452; null, homozygous diploid, systematic mutation set PMID:20543849; 1 more
- CAALFM_C404300CA: null, haploid, large-scale survey, synthetic complete medium (SDC), 30 deg PMID:30377286
- FGR32: null, heterozygous diploid, classical genetics, heterozygous deletion PMID:12773383
- GDB1: null, haploid, large-scale survey, synthetic complete medium (SDC), 30 deg PMID:30377286
- CAALFM_C112440WA: null, haploid, large-scale survey, synthetic complete medium (SDC), 30 deg PMID:30377286
- DBP5: null, heterozygous diploid, large-scale survey PMID:17604452
- CAALFM_C209810CA: null, heterozygous diploid, large-scale survey PMID:17604452; null, haploid, large-scale survey, synthetic complete medium (SDC), 30 deg PMID:30377286
- SSN3: null, homozygous diploid, systematic mutation set PMID:20543849; null, haploid, large-scale survey, synthetic complete medium (SDC), 30 deg PMID:30377286; repressible, homozygous diploid, large-scale survey, under repressive conditions PMID:34764269; 1 more
- ASK1: repressible, homozygous diploid, large-scale survey, under repressive conditions PMID:34764269
- UGA1: null, haploid, large-scale survey, synthetic complete medium (SDC), 30 deg PMID:30377286
- BRR2: null, heterozygous diploid, large-scale survey PMID:17604452
- CAALFM_CR02390WA: null, haploid, large-scale survey, synthetic complete medium (SDC), 30 deg PMID:30377286
- CAALFM_C202930CA (uncharacterized protein): null, haploid, large-scale survey, synthetic complete medium (SDC), 30 deg PMID:30377286
- CAALFM_C109650WA: null, haploid, large-scale survey, synthetic complete medium (SDC), 30 deg PMID:30377286
- CAALFM_C701480WA: null, haploid, large-scale survey, synthetic complete medium (SDC), 30 deg PMID:30377286
- FAD2 (Fad2p): null, homozygous diploid, systematic mutation set PMID:20543849; null, homozygous diploid, classical genetics PMID:16622072; null, haploid, large-scale survey, synthetic complete medium (SDC), 30 deg PMID:30377286; 1 more
- HOM3: null, haploid, large-scale survey, synthetic complete medium (SDC), 30 deg PMID:30377286; null, heterozygous diploid, large-scale survey PMID:17604452
- CAALFM_CR03600CA (coatomer subunit zeta): null, heterozygous diploid, large-scale survey PMID:17604452
- CAALFM_C301190CA: null, haploid, large-scale survey, synthetic complete medium (SDC), 30 deg PMID:30377286
- SAL6: null, haploid, large-scale survey, synthetic complete medium (SDC), 30 deg PMID:30377286; null, homozygous diploid, classical genetics PMID:18708562
- CAALFM_C103870CA: null, homozygous diploid, systematic mutation set PMID:20543849; null, haploid, large-scale survey, synthetic complete medium (SDC), 30 deg PMID:30377286
- ARR3: null, haploid, large-scale survey, synthetic complete medium (SDC), 30 deg PMID:30377286; null, homozygous diploid, systematic mutation set PMID:20543849; null, homozygous diploid, systematic mutation set PMID:14663094; 1 more
- CAALFM_C108730WA: null, heterozygous diploid, large-scale survey PMID:17604452; null, haploid, large-scale survey, synthetic complete medium (SDC), 30 deg PMID:30377286
- VMA10: null, homozygous diploid, classical genetics PMID:31542189
- CAALFM_C110340WA: null, haploid, large-scale survey, synthetic complete medium (SDC), 30 deg PMID:30377286; null, heterozygous diploid, large-scale survey PMID:17604452; null, homozygous diploid, systematic mutation set PMID:20543849
- HCM1: null, homozygous diploid, classical genetics PMID:12455696; repressible, homozygous diploid, large-scale survey, under repressive conditions PMID:34764269
- CAALFM_C307570CA: null, haploid, large-scale survey, synthetic complete medium (SDC), 30 deg PMID:30377286
- CAALFM_C401820CA: null, haploid, large-scale survey, synthetic complete medium (SDC), 30 deg PMID:30377286
- CAALFM_C209050CA: null, haploid, large-scale survey, synthetic complete medium (SDC), 30 deg PMID:30377286; null, homozygous diploid, systematic mutation set PMID:20543849
- CAALFM_C502450WA: null, haploid, large-scale survey, synthetic complete medium (SDC), 30 deg PMID:30377286
- CAALFM_C210630WA: null, haploid, large-scale survey, synthetic complete medium (SDC), 30 deg PMID:30377286; null, homozygous diploid, systematic mutation set PMID:20543849
- CAALFM_C111280WA: null, haploid, large-scale survey, synthetic complete medium (SDC), 30 deg PMID:30377286; null, heterozygous diploid, large-scale survey PMID:17604452
- XUT1: null, heterozygous diploid, large-scale survey PMID:17604452; null, haploid, large-scale survey, synthetic complete medium (SDC), 30 deg PMID:30377286
- PGA62: repressible, homozygous diploid, large-scale survey, under repressive conditions PMID:34764269; null, haploid, large-scale survey, synthetic complete medium (SDC), 30 deg PMID:30377286; null, homozygous diploid, classical genetics PMID:18765290
- CAALFM_C205820WA: null, heterozygous diploid, large-scale survey PMID:17604452; null, haploid, large-scale survey, synthetic complete medium (SDC), 30 deg PMID:30377286
- CAALFM_C205590CA: null, haploid, large-scale survey, synthetic complete medium (SDC), 30 deg PMID:30377286
- MRR1: repressible, homozygous diploid, large-scale survey, under repressive conditions PMID:34764269; null, haploid, large-scale survey, synthetic complete medium (SDC), 30 deg PMID:30377286; null, homozygous diploid, classical genetics PMID:17983269
- CAALFM_C303680WA: null, heterozygous diploid, large-scale survey PMID:17604452; null, homozygous diploid, systematic mutation set PMID:20543849; null, haploid, large-scale survey, synthetic complete medium (SDC), 30 deg PMID:30377286; 1 more
- CAALFM_C200860CA: null, haploid, large-scale survey, synthetic complete medium (SDC), 30 deg PMID:30377286
- CAALFM_C401420WA: null, haploid, large-scale survey, synthetic complete medium (SDC), 30 deg PMID:30377286
- TBP1: null, heterozygous diploid, large-scale survey PMID:17604452
- AKR1: null, haploid, large-scale survey, synthetic complete medium (SDC), 30 deg PMID:30377286; null, heterozygous diploid, large-scale survey PMID:17604452
- CAALFM_C406940CA: null, haploid, large-scale survey, synthetic complete medium (SDC), 30 deg PMID:30377286
- DAL81: null, homozygous diploid, classical genetics, insertion mutant, independent SN152 deletion mutant strain also tested PMID:22359502; null, haploid, large-scale survey, synthetic complete medium (SDC), 30 deg PMID:30377286
- CAALFM_C501310WA: null, haploid, large-scale survey, synthetic complete medium (SDC), 30 deg PMID:30377286
- HUT1 (Hut1p): null, haploid, large-scale survey, synthetic complete medium (SDC), 30 deg PMID:30377286
- YHC1: repressible, heterozygous diploid, large-scale survey PMID:38980041; null, heterozygous diploid, large-scale survey PMID:17604452
- YFH1: null, heterozygous diploid, large-scale survey PMID:17604452; null, homozygous diploid, classical genetics PMID:15469520
- CAALFM_C204990WA: null, heterozygous diploid, large-scale survey PMID:17604452
- YHB4: null, haploid, large-scale survey, synthetic complete medium (SDC), 30 deg PMID:30377286; null, heterozygous diploid, large-scale survey PMID:17604452
- TUB1: null, heterozygous diploid, large-scale survey PMID:17604452
- GTB1: null, haploid, large-scale survey, synthetic complete medium (SDC), 30 deg PMID:30377286
- CSM3: null, haploid, large-scale survey, synthetic complete medium (SDC), 30 deg PMID:30377286
- CAALFM_C703210WA: repressible, homozygous diploid, large-scale survey, under repressive conditions PMID:34764269
- IFE1: null, heterozygous diploid, large-scale survey PMID:17604452; null, homozygous diploid, systematic mutation set PMID:14663094; null, haploid, large-scale survey, synthetic complete medium (SDC), 30 deg PMID:30377286
- CAALFM_C203900CA: null, heterozygous diploid, large-scale survey PMID:17604452; null, haploid, large-scale survey, synthetic complete medium (SDC), 30 deg PMID:30377286
- CAALFM_C109910CA: null, haploid, large-scale survey, synthetic complete medium (SDC), 30 deg PMID:30377286
- CAALFM_C105450WA: null, haploid, large-scale survey, synthetic complete medium (SDC), 30 deg PMID:30377286
- GBU1: null, homozygous diploid, classical genetics PMID:32788384; repressible, homozygous diploid, large-scale survey, under repressive conditions PMID:34764269; null, haploid, large-scale survey, synthetic complete medium (SDC), 30 deg PMID:30377286; 2 more
- CAALFM_C403480CA: null, haploid, large-scale survey, synthetic complete medium (SDC), 30 deg PMID:30377286
- CAALFM_C307350WA: null, haploid, large-scale survey, synthetic complete medium (SDC), 30 deg PMID:30377286
- SHY1: null, heterozygous diploid, large-scale survey PMID:17604452; null, haploid, large-scale survey, synthetic complete medium (SDC), 30 deg PMID:30377286
- CAALFM_C600180CA: null, haploid, large-scale survey, synthetic complete medium (SDC), 30 deg PMID:30377286; null, homozygous diploid, systematic mutation set PMID:15964282
- CSU52: null, haploid, large-scale survey, synthetic complete medium (SDC), 30 deg PMID:30377286
- CAALFM_C400730CA: null, haploid, large-scale survey, synthetic complete medium (SDC), 30 deg PMID:30377286
- CAALFM_C207700CA (uncharacterized protein): null, haploid, large-scale survey, synthetic complete medium (SDC), 30 deg PMID:30377286
- CAALFM_C601400WA: null, heterozygous diploid, large-scale survey PMID:17604452; null, haploid, large-scale survey, synthetic complete medium (SDC), 30 deg PMID:30377286
- MED18: repressible, homozygous diploid, large-scale survey, under repressive conditions PMID:34764269
- CAALFM_C101530CA: null, heterozygous diploid, classical genetics PMID:16607011; null, heterozygous diploid, large-scale survey PMID:17604452
- CAALFM_CR05450CA: null, haploid, large-scale survey, synthetic complete medium (SDC), 30 deg PMID:30377286
- MED7: repressible, homozygous diploid, systematic mutation set, repressing conditions (YPD+100 ug/ml tetracycline or 20 ug/m PMID:25375174; null, heterozygous diploid, large-scale survey PMID:17604452; null, homozygous diploid, classical genetics PMID:25375174
- MNP1: null, heterozygous diploid, large-scale survey PMID:17604452
- CAALFM_C109610WA (uncharacterized protein): null, haploid, large-scale survey, synthetic complete medium (SDC), 30 deg PMID:30377286
- ELF1: null, heterozygous diploid, classical genetics PMID:9720054; null, homozygous diploid, classical genetics PMID:9720054; null, heterozygous diploid, large-scale survey PMID:17604452; 1 more
- PET117: null, haploid, large-scale survey, synthetic complete medium (SDC), 30 deg PMID:30377286
- CAALFM_C501200WA: null, haploid, large-scale survey, synthetic complete medium (SDC), 30 deg PMID:30377286; null, heterozygous diploid, large-scale survey PMID:17604452
- CDC28: null, heterozygous diploid, large-scale survey PMID:17604452; reduction of function, heterozygous diploid, classical genetics PMID:15659158
- CAALFM_C105790WA: null, haploid, large-scale survey, synthetic complete medium (SDC), 30 deg PMID:30377286
- APE2: null, haploid, large-scale survey, synthetic complete medium (SDC), 30 deg PMID:30377286; null, heterozygous diploid, large-scale survey PMID:17604452
- CAALFM_C401430CA: null, haploid, large-scale survey, synthetic complete medium (SDC), 30 deg PMID:30377286
- WSS1: null, homozygous diploid, classical genetics PMID:37080389; null, homozygous diploid, classical genetics PMID:32302440; null, haploid, large-scale survey, synthetic complete medium (SDC), 30 deg PMID:30377286
- KOG1: null, heterozygous diploid, large-scale survey PMID:17604452
- IDI1: null, heterozygous diploid, large-scale survey PMID:17604452
- CAALFM_C602210WA: null, haploid, large-scale survey, synthetic complete medium (SDC), 30 deg PMID:30377286
- CAALFM_C101930WA: null, haploid, large-scale survey, synthetic complete medium (SDC), 30 deg PMID:30377286
- CAALFM_C702370WA: null, haploid, large-scale survey, synthetic complete medium (SDC), 30 deg PMID:30377286
- CAALFM_C201570WA: null, haploid, large-scale survey, synthetic complete medium (SDC), 30 deg PMID:30377286; null, heterozygous diploid, large-scale survey PMID:17604452
- CAALFM_C307700WA: null, haploid, large-scale survey, synthetic complete medium (SDC), 30 deg PMID:30377286
- HOG1: null, homozygous diploid, classical genetics PMID:10322006; null, homozygous diploid, classical genetics PMID:15229284; null, homozygous diploid, classical genetics PMID:16151209; 6 more
- CAALFM_C700590WA: null, haploid, large-scale survey, synthetic complete medium (SDC), 30 deg PMID:30377286
- STB5: null, haploid, large-scale survey, synthetic complete medium (SDC), 30 deg PMID:30377286; null, homozygous diploid, systematic mutation set PMID:19463063; null, heterozygous diploid, large-scale survey PMID:17604452; 2 more
- CAALFM_C600210WA: null, haploid, large-scale survey, synthetic complete medium (SDC), 30 deg PMID:30377286; null, heterozygous diploid, large-scale survey PMID:17604452; null, homozygous diploid, classical genetics PMID:29199101
- CAALFM_C504840CA: null, haploid, large-scale survey, synthetic complete medium (SDC), 30 deg PMID:30377286; null, heterozygous diploid, large-scale survey PMID:17604452
- CAALFM_C102740CA: null, haploid, large-scale survey, synthetic complete medium (SDC), 30 deg PMID:30377286; null, heterozygous diploid, large-scale survey PMID:17604452
- CAALFM_C401090CA: null, haploid, large-scale survey, synthetic complete medium (SDC), 30 deg PMID:30377286; null, homozygous diploid, systematic mutation set PMID:20543849; null, heterozygous diploid, large-scale survey PMID:17604452
- CAALFM_C402850WA: repressible, homozygous diploid, large-scale survey, under repressive conditions PMID:34764269; null, heterozygous diploid, large-scale survey PMID:17604452; null, haploid, large-scale survey, synthetic complete medium (SDC), 30 deg PMID:30377286
- NDT80: null, haploid, large-scale survey, synthetic complete medium (SDC), 30 deg PMID:30377286; null, homozygous diploid, classical genetics PMID:15561818; null, homozygous diploid, classical genetics PMID:20097739; 1 more
- SCH9 (serine/threonine protein kinase): null, homozygous diploid, classical genetics PMID:21335533; null, heterozygous diploid, classical genetics PMID:20345900; null, heterozygous diploid, large-scale survey PMID:17604452; 3 more
- CAALFM_C305860CA: null, haploid, large-scale survey, synthetic complete medium (SDC), 30 deg PMID:30377286
- C4_03080W_A: null, haploid, large-scale survey, synthetic complete medium (SDC), 30 deg PMID:30377286
- SET2: repressible, homozygous diploid, large-scale survey, under repressive conditions PMID:34764269; null, haploid, large-scale survey, synthetic complete medium (SDC), 30 deg PMID:30377286; null, heterozygous diploid, large-scale survey PMID:17604452; 1 more
- RIM15: repressible, homozygous diploid, large-scale survey, under repressive conditions PMID:34764269; null, haploid, large-scale survey, synthetic complete medium (SDC), 30 deg PMID:30377286; null, heterozygous diploid, large-scale survey PMID:17604452; 1 more
- CAALFM_C203950WA (mitochondrial 54S ribosomal protein bL28m): repressible, homozygous diploid, large-scale survey, under repressive conditions PMID:34764269
- PMU1: null, haploid, large-scale survey, synthetic complete medium (SDC), 30 deg PMID:30377286; null, heterozygous diploid, large-scale survey PMID:17604452
- MDM34 (ERMES complex subunit): null, heterozygous diploid, large-scale survey PMID:17604452; null, homozygous diploid, systematic mutation set PMID:15964282
- CAALFM_C501170WA: null, haploid, large-scale survey, synthetic complete medium (SDC), 30 deg PMID:30377286
- RIB1 (GTP cyclohydrolase II): null, heterozygous diploid, large-scale survey PMID:17604452
- MET14: null, haploid, large-scale survey, synthetic complete medium (SDC), 30 deg PMID:30377286; null, heterozygous diploid, large-scale survey PMID:17604452
- NOC4: null, heterozygous diploid, large-scale survey PMID:17604452
